# WTIP

Organism: Homo sapiens
Source: miEAA, miRTarBase mature

microRNAs (22):
hsa-miR-100-5p, hsa-miR-3148, hsa-miR-32-3p, hsa-miR-4275, hsa-miR-4643, hsa-miR-4668-5p, hsa-miR-4775, hsa-miR-495-3p, hsa-miR-548ae-3p, hsa-miR-548ah-3p, hsa-miR-548aj-3p, hsa-miR-548am-3p, hsa-miR-548aq-3p, hsa-miR-548j-3p, hsa-miR-548x-3p, hsa-miR-5582-3p, hsa-miR-5584-5p, hsa-miR-5688, hsa-miR-615-3p, hsa-miR-6768-5p, hsa-miR-8064, hsa-miR-8485
